# ZNF714 (zinc finger protein 714)

Organism: Homo sapiens
Source: ChEA3 tissue library, brain
Content: genes co-expressed with the factor in samples of this tissue

Co-expressed genes (300):
MMS22L, SRSF3, PPP1CB, EIF4E, TECRL, NUSAP1, FANCD2, BARD1, SRSF6, ANKRD10, TCF23, THUMPD1, ARID2, NASP, TMEM33, AEBP2, ZNF284, STRN3, ARF6, TRA2A, PAN3, F2RL3, MRE11, ATAD5, RO60,
ANP32E, CASP2, HELLS, CAPZA1, THRAP3, RDH16, C18orf54, ZNF286A, RP11-307A17.2, SINHCAF, IKZF3, DCUN1D4, NUP107, CKS2, SET, H2AZ1, CHD7, SRSF10, CSNK1A1, TOR1AIP2, RP11-153M7.3, ZBTB8B, INTS6, PPP6R3, CENPK,
PDE6A, MRPL42, THOC2, CHP1, SAR1A, REST, LDHAL6CP, ZNF93, ZNF891, WTAP, NIBAN3, ORC6, OLA1P3, TMEM41B, TLK1, CNOT9, SLX4IP, HMGN2, MAPK1IP1L, TMSB15A, PAFAH1B2, ZNF451, HMGB2, MDM4, PRPF40A,
LSM12, SRP9, WEE1, SKIDA1, PCLAF, DCLRE1C, RBMX, CCNB2, LCOR, SACK1F, AASS, MBIP, ADNP, LSM5, ZNF66, GGT6, SPATA6L, MTF2, TMEM209, HMGB1, OCLN, ZNF43, TNFRSF9, TMEM170A, RP11-286N22.8,
TRIM59, AKAP13, OR7D2, MTPAP, SBNO1, PTPN7, KIR3DX1, ZDHHC20P1, PAICS, PTBP2, NR6A1, GTF2IP7, RRM1, ZNF562, TP53, RAD51AP1, CHD1, SHISAL2A, MPHOSPH9, NHSL1, PRRG4, NUP43, ORC4, THAP6, KIF23,
BIRC5, LRRC57, BAG4, ACSM2A, HCAR1, GHSR, SEC14L6, TOB1, EYA3, PTTG1, ECT2, SMC3, ATP8B3, TMEM236, SLFN12L, HNRNPR, CDC123, CBX5, ANKLE1, PPAT, C4orf36, CTC-281F24.3, HELB, KIF20B, MAD2L1,
NANOG, ZNF665, NBPF10, ARHGAP15, CYSLTR2, RP1-76C18.1, LY9, USHBP1, ZNF716, MIER1, CTD-2045M21.1, C6orf62, ZFHX4, POTEC, PIGR, GALR1, TOX3, TAF8, AL365202.1, RP11-113D6.10, ZNF121, SLC30A7, C6orf132, HTN1, AC022182.2,
LBR, FBXO48, C2orf68, IGDCC4, PRR11, SLC30A2, RBBP4P1, PARD6B, TMEM182, CCNB1, RANBP17, NUDT19, NCAPG, FCAR, USP3, EIF2S3, ZC3H12D, LDHB, ZNF426, CEP78, PSMA2, EFCAB3, EXOSC8, ASB3, CYSLTR1,
BTF3L4, LCLAT1, SALL4, PTGR2, MCOLN2, L2HGDH, FER1L5, TSPAN6, MEFV, SLC25A45, BRCA2, TP53INP1, KCNA7, CRX, RP11-749H20.3, GJC1, ZNF587, KIN, CENPE, SLC15A1, TNFSF14, AMD1P4, RP11-428G5.7, NXNL2, CCDC38,
SPC25, KCNE1, SASS6, ZNF738, CFAP69, SPN, CCL28, BRIP1, EYS, GLI3, CDKAL1, OR4A14P, ICE2, ZFP42, CCDC150, CKAP2, DCUN1D1, PAPOLA, CA6, CSTF1, KLHL33, SKA2, AC008072.1, PUS7L, ING3,
BUB1, ZNF660, ZNF518B, C5AR2, ALPK1, ZNF835, FZD3, PHIP, TRAPPC2, KCNK6, KNSTRN, LINC02898, SH2D3A, MCOLN3, TBL1XR1, OTUD6A, AFG2A, TCAF2, FAM76A, MARCKS, ZC3H11D, PLA2G4D, IFT81, CA5A, PATE4,
TRIM72, RP11-386I23.1, PPIP5K2, SLC9A4, TPH2, FANCI, C1orf56, STYX, IAH1, ASPM, WNK3, SENP5, ZNF430, CHEK1, SUGT1, RPL7, IYD, GADL1, MMADHC, HTN3, CTC-359D24.3, GABPB2, RP5-1000K24.2, SKA1, CASP14
